Organism: Homo sapiens
Source: Gene Ontology annotations
Aspect: biological process
Evidence codes: IDA direct assay

Genes annotated directly (1):
- ACP4 (acid phosphatase 4): involved in, IDA PMID:15219672

GO term: peptidyl-tyrosine dephosphorylation involved in inactivation of protein kinase activity
Any peptidyl-tyrosine dephosphorylation that is involved in inactivation of protein kinase activity.
Identifier: GO:1990264
Parent terms: is a peptidyl-tyrosine dephosphorylation; part of negative regulation of protein kinase activity
